GO term: synaptic signaling by nitric oxide
Species: Canis lupus familiaris
Database: Gene Ontology annotations
Description: Cell-cell signaling to or from a synapse, mediated by nitric oxide.
Identifier: GO:0099163
Parent terms: is a synaptic signaling
Child terms with annotated genes: trans-synaptic signaling by nitric oxide (1)
Aspect: biological process
Evidence codes: IEA electronic annotation

Genes annotated directly (1):
- NOS1 (nitric oxide synthase 1): involved in, IEA

Further genes annotated to more specific terms (1):
- GUCY1A1 (guanylate cyclase 1 soluble subunit alpha 1)
